Organism: Homo sapiens
Source: ChEA3 tissue library, colon
Content: genes co-expressed with the factor in samples of this tissue

Co-expressed genes (300):
KB-1572G7.5, IGF2BP1, PI4KAP2, RP11-708J19.3, MLNR, RP3-389A20.5, KCNJ9, MTND5P20, GULOP, AC093166.2, SPATA45, HSPE1P25, ENPP7P12, AC007679.4, VN1R84P, CDK5R1, MTCYBP32, CELSR3, TRIM71, GLDC, PCDHA14, RP11-666O2.5, RP11-829H16.5, ATP5MGP6, TMCO2,
CIART, CTD-2275D10.2, PHYHIPL, SNX18P1Y, RP11-432B6.1, RP11-43P8.2, RP3-405J10.2, RP11-1236K1.8, RPS2P39, RP11-49K24.5, AC006466.5, AC018442.1, APC2, RP11-767C4.1, CTC-471F3.5, PRKACG, RP11-647O20.1, CAMKV, CTD-2384B9.1, MRPL22P1, RP11-456J20.1, ANO8, CHRNA4, FGFR3, CUL7,
DNMT3B, BSN, BAHCC1, PKD1L1, GNRH2, RCCD1, POU4F1, FBXO2, SLFNL1, NPHP4, ATP1A3, CTB-152G17.4, LIN28B, RP1-130L23.1, RP11-82O19.2, RP11-213G2.3, GPC3, ARID3A, PPFIA4, CCNB1IP1, CELSR2, AKR7A2P1, CERS1, MAPK8IP2, CASKIN1,
IQSEC3P1, CRKL, C9orf50, CRHR2, RP11-22B10.3, ZBTB12, SS18L1, SPATA25, NKAIN4, SEPTIN3, RP11-694I15.7, RP11-792A8.1, KARS1P2, SLC25A6P5, RP3-366N23.4, RP11-129G17.2, RAB6B, LHX3, RP11-1415C14.3, MARK1, LSM14B, NNAT, HSP90B2P, NAALAD2, RTEL1P1,
RCOR2, APLP1, SMO, PKD1, CYMP, HMGXB3, AC125232.1, MEX3A, SOAT2, DPYSL5, TMEM151B, RP11-578F21.10, TMEM97, IRX3, MYT1, GPC2, TGIF2, IGDCC3, RPS3, ENO2, BANF1P4, BRD1, WSCD2, NSD2, GNG3,
MAP6D1, SEZ6L2, LLGL1, PLPPR3, DOT1L, YTHDF1, PPIAP30, MSI1, CADM4, CTC-398G3.6, NIPSNAP1, SBF1, SLIT1, KIF5C, MGAT5B, FNDC5, SBK1, TRIM45, RP11-958N24.1, NECTIN1, ZBTB5, GREB1L, PRSS3P2, PRRC2B, CBX1,
STOX2, RP11-236P24.1, ACTL6B, DLL3, JPH3, TET3, HOXB1, RP3-522J7.5, RHBDL3, MCM3AP, NHLH1, RP11-792A8.3, RP11-297K7.1, DISP3, ABCB6, SPSB4, CASTOR3P, RP11-78F17.3, HRH3, CLCN5, KIF5A, ZMYM3, TUBB2B, MAP3K9, FBLL1,
CSPG5, COL26A1, BCORL1, FADS6, IRX5, NEUROD4, PAGE4, TMCO5B, CRABP1, SMARCA4, GOLGA2P7, RP11-462D18.2, BRSK1, KDM4B, CRYGC, KDM3A, RP11-761B3.1, RP11-178C3.7, OR10V3P, STK35, PRODH, ZBTB8OSP1, UPK3BP1, SYCP2, PHF8,
SNRNP200, BRSK2, TBC1D16, SHROOM2, PLAGL2, ANKRD13B, AHCY, GTF3C1, B4GALNT4, KDM6A, NEUROG1, BNIP3, NCAN, PCBP4, PEX5, ASXL1, FAM181A, ADGRL1, STAG3L4, KDM5C, CDK12, GMEB2, GID8, PLXNA1, FAM131B,
PHGDH, EHMT2, UBE2O, SCRN2, FAT2, RBM4, AP2A2, ZNF711, DPYSL4, ZMYM5, ECEL1, CTA-246H3.11, GAREM2, CICP14, PRSS35, NKAIN1, SHISA7, IMPDH1P10, PALM3, TAF4, FOSL1P1, ACVR2B, RP11-1212A22.1, RP11-219A15.1, HCN3,
ADGRA1, LINC01556, SYT2, OVGP1, NODAL, KLHL9, IGFBPL1, TUBB4A, DNHD1, SCRT1, F7, FAM171A2, TUBB3, SMARCD1, TMEFF1, TTR, NOXRED1, IGSF3, ELAVL3, TNFRSF10B, CELF3, GDAP1L1, GGT7, NPTXR, MEX3B,
SOCS7, AC079987.2, LRP2, MED26, WIZ, AJUBA, SLC7A2, DBX2, LRRN1, MAGEL2, NT5DC2, ADNP2, C1QL4, CRMP1, RP3-407E4.2, RAI1, POU3F3, SP8, KIF1B, SCRT2, RHCG, GDF11, PHF21B, MAP6, GDPD5

Transcription factor: HIC2 (HIC ZBTB transcriptional repressor 2)
